chloride channel regulator activity
Homo sapiens, Harmonizome dataset GO Molecular Function Annotations 2023

Modulates the activity of a chloride channel. (Gene Ontology, GO_0017081)

Link: http://amigo.geneontology.org/amigo/term/GO:0017081
Set type: molecular function
Association: gene-molecular function associations from curated gene annotations
Measurement: association by literature curation

Genes (14):
BSND, CFTR, CHRNA7, NHERF1, SGK1, SGK3, STX1A, STX7, STX8, VAMP8, VTI1B, WNK1, WNK3, WNK4
